Set: PICK1
Species: Homo sapiens
Database: Enrichr library BioPlex 2017
Set type: proteins that physically interact with the named protein or belong to its complex
Resource: http://bioplex.hms.harvard.edu/

Genes (34):
- ATP6AP1 (ATPase H+ transporting accessory protein 1)
- NECTIN2 (nectin cell adhesion molecule 2)
- ICA1L (islet cell autoantigen 1 like)
- TCP10L (t-complex 10 like)
- ZNF24 (zinc finger protein 24)
- QSOX2 (quiescin sulfhydryl oxidase 2)
- HACL2 (2-hydroxyacyl-CoA lyase 2)
- DPEP1 (dipeptidase 1)
- EFNB2 (ephrin B2)
- ARFIP1 (ARF interacting protein 1)
- MAGEA1 (MAGE family member A1)
- BIN3 (bridging integrator 3)
- EFNB1 (ephrin B1)
- RASSF7 (Ras association domain family member 7)
- NDRG3 (NDRG family member 3)
- ITGA6 (integrin subunit alpha 6)
- ATP11A (ATPase phospholipid transporting 11A)
- AMIGO1 (adhesion molecule with Ig like domain 1)
- KLHL11 (kelch like family member 11)
- ICA1 (islet cell autoantigen 1)
- GNPTAB (N-acetylglucosamine-1-phosphate transferase subunits alpha and beta)
- CEP89 (centrosomal protein 89)
- FHOD1 (formin homology 2 domain containing 1)
- F11R (F11 receptor)
- GPATCH2 (G-patch domain containing 2)
- PRXL2C (peroxiredoxin like 2C)
- LDB1 (LIM domain binding 1)
- NFS1 (NFS1 cysteine desulfurase)
- ATP6AP2 (ATPase H+ transporting accessory protein 2)
- DSE (dermatan sulfate epimerase)
- PKD2 (polycystin 2, transient receptor potential cation channel)
- FAM117A (family with sequence similarity 117 member A)
- EPHA7 (EPH receptor A7)
- UACA (uveal autoantigen with coiled-coil domains and ankyrin repeats)
